# sd (scalloped)

Organism: Drosophila melanogaster
Source: ChIP-Atlas target genes
Method: ChIP-seq peaks within 1 kb of the transcription start site, averaged over public experiments; at most 1,000 genes are listed

Genes ranked by mean peak score (1000):
CG7120 dmpd Hml sgll CG2993 CG42340 CG3918 CG5902 CG13603 Pp2B-14D CG1354 ND-AGGG CG3358 DEF8 CG3626 CG14762 ltl Hacd2 mRpL13 CG10602 RpL23 CG13531 l(3)80Fg rod pygo
ergic53 CG40045 CG5674 Pi3K68D Tpst CG46311 l(1)G0196 RpL30 HDAC6 CG9114 CG13306 Ubr1 Abl apolpp Zyx RpL38 rgr Lnpk Yif1 CG6425 Gyf Abd-B Mks1 mdu CG34253
RabGGTa CG8155 Arf6 yellow-b CG6023 htk CG10600 CG6073 CG34130 CG9018 ACXD Tsp42Ef lectin-22C Su(dx) RpL23A CG4238 inc CG14795 esc yki Gpat4 Sar1 Mgat1 CG43308 CG11360
PMCA Hcf mud CG43693 CG4991 CG16700 beta-PheRS dpr16 IM18 Eglp1 CG43209 CG42560 CG42559 CG10332 NFAT CG2691 CG6621 wcy CG4949 RIOK2 GlnRS lds CG10445 sordd1 brv3
Pi4KIIIalpha Pof CG4806 CG33228 Galphai Usp7 PlexB G9a CG3038 xit Nf-YC yem Ctl2 Ranbp16 Fis1 NKAIN Hrs ome HIPP1 CG3634 botv Trpm CG15117 CG31140 Dis3
Rrp5 RNASEK THADA Hers snsl Bre1 Mat1 CG11398 nemy Sfxn1-3 tko CG31523 CG8366 Pitslre CG4042 gem Pex19 ewg CG3777 CG32107 betaCOP CG9902 CG6154 Ald1 CG14990
CG9896 Fign CG8837 bi Reck Nubpl CG3548 ATPsynF Pgant4 eIF3k csw RpS11 Ythdc1 CG12010 wap Usp2 CG40228 alpha-Cat CG11444 eIF2Bepsilon Ocrl PhKgamma nxf4 Or9a Neb-cGP
Spf45 ND-49 Ephrin EDTP P5CDh1 CG14563 RtGEF La Cdk2 Rubicon PDZ-GEF RhoGAP71E Dronc CG7656 CG6685 CG13096 tun CG8249 Nhe3 Taf1 CG10038 NSD BOD1 Tak1 CG3225
Pym CG12708 Dyrk3 Cadps S1P CG11307 Drp1 RFeSP Dlg5 CG4970 r-l dmrt93B wuho Top3beta CG15536 CG13921 mei-S332 frtz Vrp1 CG2017 trol Axs PpV Ptpmeg2 Hnf4
Sgt BicD Myc ND-20 Vha68-1 mTor RpL7 Ripalpha CG12986 CG9776 CG14645 Rcc1 CG9344 Yeti Tfb5 SelT Rtnl1 CG31917 prage Adar pho Cpsf160 Asx eIF4B l(2)k10201
Non1 CG33217 aux CG31516 Myo31DF CG6094 CG13430 BORCS7 MFS3 tea CG1513 Dbp80 Cks30A rt CG32512 ytr gbb eIF6 RpL15 CG7675 CG13917 P5cr-2 Fas2 CG8861 CG5886
CG5823 CG14545 dod cta mtd Tim17b1 ScsbetaA lectin-28C CG3407 su(w[a]) Sox21b cu Chd3 CG33062 SPoCk trbd smg dmt CG5087 Eaf Raf CG9171 Zip102B Rnf11 Nrg
Lac Gprk1 CG11263 MAPk-Ak2 CG42699 TER94 Tfb1 Arc2 smash CG2656 CG14610 pod1 C3G CG45263 CG17104 Arl4 CG7546 Rtf1 CG31909 LanB2 UQCR-Q CG10395 Dap160 pths sp3
kz fs(1)K10 sky CG43739 unc-5 fab1 CG33981 Spf30 Crk dpr2 CG42354 CG11899 retm frj Nsf2 Mfe2 Ccdc85 wapl CG34033 CG1648 H2.0 CG13996 Bub1 Nin insv
Elba2 l(3)80Fj CG2604 CG14664 trc CG32221 CG15025 l(3)76BDm asf1 ana3 CG8839 CG33453 hpo CG15120 Utx NLaz jagn sals CrebB CG43658 Mtpalpha CG31998 Lim1 l(2)34Fd egl
Rab14 Eh lace eIF3d1 RpL41 NaCP60E Cyp4e2 unc CG15445 PolQ d4 ftz-f1 dan CG4115 CG7509 shep Rad23 CG42788 CG10628 Dus3 CG44001 CG44000 CG33995 CG31650 SamDC
CycD Mpcp2 CG43246 Rab26 Pc Rnp4F Mcm3 CG41378 cype Ncoa6 Snx27 Nelf-A CG3337 Ire1 Mrm2 Npc2b Nipped-A CG18528 ATP8A H geko Tbc1d15-17 CG11617 mdy bdg
CG18011 Jasper CG15528 Rab2 Mob4 CG10232 Alg9 zpg ave Rpn6 Rexo5 Gint3 CG42306 Usp10 wake loco mav roq RpS30 CSN4 CG8726 Arp10 Cht2 CG8001 gudu
CG5149 Galk CG5068 M1BP CG8202 CG7518 CG44194 CG17327 Cse1 Stlk LeuRS-m Dhc64C Klp10A CG34347 CDK2AP1 SCaMC MED8 CG8929 CG6479 Scr Fancm pnt CG6610 CG13295 Syn2
D19B CG43293 Mcm7 CG11034 cad Ilk Trmt112 Alg-2 CG18507 CkIalpha CG5273 CG7173 CG9992 CG4239 Cirl CG8642 mRpL47 Kdm3 CG8176 cindr CG31021 CG2246 unk CG12702 neo
Usp1 Rsbp15 CG4860 Cpr CG5913 CG14903 ClpP CtsL4 Poxm Teh1 CASK CG2059 CG1677 gsb Ctf4 CG8067 fd96Cb Pez Pex1 EcR CG17883 Usp20-33 Snrk fus CG14464
fl(2)d CG13339 CG12081 SMC2 Ercc1 ap CG6749 ush Sos Pglym78 CG16888 CG11882 TfIIEalpha MED21 CG12617 Eip63E mub Meltrin Nuf2 Cbl CG30020 dco CG42353 M6 Glg1
Hydr1 CG18659 ND-15 CG10139 goe CG8675 sowah CG30413 alph CG31041 Atpalpha tzn MED14 CG3698 Rca1 CG46302 CG40439 Syx7 Alp1 CG13784 prod bel Sfp26Ad Gpdh1 CG13560
RpS28a Mgat2 Axn Gba1b GstE12 CG42495 snRNP-U1-70K Mtmr6 Zip99C CG34133 CG17528 CG1695 CG31869 Doc3 Ulp1 Cdc27 PAN2 AIMP1 ash1 Taf6 RpL21 noi mfr Vha26 Tsp66E
pippin E(Pc) Cyfip Fkbp39 Not3 Pcd CG34296 CG6345 mthl14 E(bx) nrv2 tld Pde11 psq CSN6 Galphaq CG45086 4E-T Haspin SNF4Agamma CG10177 stw mthl9 wit HBS1
CG12025 CG15160 l(3)psg2 lab CG34355 CG3009 Trf2 Ugt36A1 Usp39 CG7322 Lnk CG15739 BORCS5 sl sick RpS29 Tlk Rala Ets97D stl CycB CG13896 Nf-YA Srg3 CG12268
Bet3 Slmap Rsod CG6656 wek lin Pgi saturn CG9875 CG3500 Pde8 CG6724 CG17127 Ype CG1662 kel rtet Sec15 Cpr62Ba Swip-1 EMC5 Cog4 CG6144 kek4 Set2
CG1998 rux Mnn1 MCTS1 mbt RpL37A nod eIF4G2 Fuca Ets98B CG4611 CG33111 CG11714 CG10674 mus301 Setx CheB93b Spn28Db Gga rdgBbeta CG13551 CkIIbeta CG10492 RhoGAP15B CG13001
Bdbt CG12581 Glyp CG4259 myo ey toc shps CG13088 vig mge ecd CG13806 Hil CG9945 kune CG12236 Ziz Obp28a CG34250 kcc Nap1 mRpL3 Graf Creld
ZnT49B ND-75 CG8778 CG1632 CG9948 CG10077 PDCD-5 MED10 Hsc20 yps mthl2 a TM9SF3 Chd64 sordd2 CG15602 SoYb Ndf CG31875 CG7530 raskol BubR1 w fs(2)ltoPP43 MP1
Phf7 CG9577 ova eEF1delta Ube4B eIF3f1 CG3349 CG17778 MED26 CG2003 tant Jon65Ai CG12024 Asator Tsp42Ee Tsp42Ed Prim1 CG7083 vap CG12698 Rpp20 COX6B CG33932 CG33170 CG33169
CG18809 g CG7294 osp Lap1 Gycalpha99B Acox3 CG7582 Agps MCU Vha68-2 flw Psf3 Tsp96F SppL Pif1 CG31776 shot CG30349 CCT8 eRF3 SC35 Nup50 Asap Pbp49
Pabp2 CG42516 vir p23 Ice1 CG17486 Arpc4 obst-B CG33177 Lrch CLIP-190 NetB fok Fib CG3085 CG32409 Eip75B SREBP RpS16 Ir94d Gyc76C CG4294 CG42637 Sap-r Nf-YB
CG10462 unc-4 Mapmodulin bun Nedd4 Spn42Dc Spn42Db Atx2 ara l(1)G0469 Prp16 Usp15-31 CG6195 CG31220 rump Hrb87F GstZ1 B52 Orc2 Kots Rlip Os-C CD98hc TMEM216 Invadolysin
Cks85A Roc2 Buffy Ugt316A1 Sfxn2 CG6254 SsRbeta RhoGAPp190 Pgm1 knk CG32196 Caf1-180 CG6966 PolE1 mts Rack1 mib1 MFS10 CG32638 CG15717 hrm Not1 Nt5c CG1344 porin
SmydA-3 msl-2 ND-PDSW sns Synj Mhcl mamo CanB CG7408 Lsm12a Chrac-16 CaMKII CG9630 CG3556 CG8306 CG30015 spri Snp CG7896 CG13501 sxc Mcr Gug CG6983 Bsg
CG11438 Rgl Dhit hyd CG4497 lncRNA:CR46499 CG2924 mnb hppy CG6788 ine Larp4B Scamp Ahcy Dok CycB3 Clamp CG11964 shu CG3107 dre4 CG10274 vsg SH3PX1 eIF4E1
jumu CG12730 capt Tango14 polo CG3651 CG11608 sfl akirin Sh3beta H15 plx oc Rab23 CG32195 CG4293 CG42268 Appl cyst xmas baz RYBP hoip Scsalpha1 Pka-C1
Klp98A Eaf6 Pomp Sdr spirit sced geminin CG12065 CG1142 glob1 Cyp1 Vha16-5 Glo1 Chpf mthl1 SNRPG Dscam4 CG32280 Asciz Cul2 Vps2 Spn88Ea SmD1 Ptp69D Exo84
vtd RanGAP Hs2st CG12713 Vps8 CG33557 Dna2 l(2)k05911 grnd RpS15Aa CG15747 CG10283 caz D19A CG7386 CG32576 Lrp4 sgg NUCB1 how larp CG9733 CG31279 Fntb jbug
